Organism: Homo sapiens
Source: Comparative Toxicogenomics Database

Marker or mechanism genes (35):
- ACHE (acetylcholinesterase (Yt blood group)): PMID 22898132
- ADAMTSL2 (ADAMTS like 2): PMID 18677313
- AFF4 (ALF transcription elongation factor 4): PMID 25730767
- AHR (aryl hydrocarbon receptor): PMID 20961953
- ATP7A (ATPase copper transporting alpha): PMID 23064757
- ATRX (ATRX chromatin remodeler): PMID 19291773
- AVPR2 (arginine vasopressin receptor 2): PMID 19703807
- BUB1B (BUB1 mitotic checkpoint serine/threonine kinase B): PMID 15475955
- CBL (Cbl proto-oncogene): PMID 20694012
- CNTN4 (contactin 4): PMID 15106122
- CYP1A2 (cytochrome P450 family 1 subfamily A member 2): PMID 20961953
- DNMT3A (DNA methyltransferase 3 alpha): PMID 24614070, 30478443
- ERCC6 (ERCC excision repair 6, chromatin remodeling factor): PMID 18628313
- FGD1 (FYVE, RhoGEF and PH domain containing 1): PMID 10930571, 11093277, 11940089, 7954831
- H4C3 (H4 clustered histone 3): PMID 28920961
- HMOX1 (heme oxygenase 1): PMID 9884342
- IDH2 (isocitrate dehydrogenase (NADP(+)) 2): PMID 27469509
- IGF1R (insulin like growth factor 1 receptor): PMID 14657428
- IGF2 (insulin like growth factor 2): PMID 9349812
- IGFALS (insulin like growth factor binding protein acid labile subunit): PMID 14762184, 17726072
- KCNMA1 (potassium calcium-activated channel subfamily M alpha 1): PMID 28242822
- LPAR1 (lysophosphatidic acid receptor 1): PMID 11087877
- LTBP3 (latent transforming growth factor beta binding protein 3): PMID 19344874, 25899461
- MIR17HG (miR-17-92a-1 cluster host gene): PMID 21892160
- NPPC (natriuretic peptide C): PMID 17676597
- PIK3CA (phosphatidylinositol-4,5-bisphosphate 3-kinase catalytic subunit alpha): PMID 22729222
- PQBP1 (polyglutamine binding protein 1): PMID 14634649, 16740914
- PTHLH (parathyroid hormone like hormone): PMID 20170896
- RAB40AL (RAB40A like): PMID 22581972
- RAI1 (retinoic acid induced 1): PMID 18285828
- RNF135 (ring finger protein 135): PMID 17632510
- SECISBP2 (SECIS binding protein 2): PMID 19602558
- SH3PXD2B (SH3 and PX domains 2B): PMID 19669234
- TBX15 (T-box transcription factor 15): PMID 19068278
- TINF2 (TERF1 interacting nuclear factor 2): PMID 18252230

Therapeutic target genes (1):
- GH1 (growth hormone 1): PMID 15151564

Disease: Growth Disorders
Identifier: MESH:D006130
